# inositol-1,2,4,5,6-pentakisphosphate 5-phosphatase activity

Organism: Aspergillus nidulans FGSC A4
Source: Gene Ontology annotations
Aspect: molecular function
Evidence codes: IEA electronic annotation

Catalysis of the reaction: 1D-myo-inositol 1,2,4,5,6-pentakisphosphate + H2O = 1D-myo-inositol 1,2,4,6-tetrakisphosphate + phosphate.

Genes annotated directly (1):
- ANIA_08288 (SacI domain and endonuclease/exonuclease/phosphatase family protein): enables, IEA

Identifier: GO:1990651
Parent terms: is a inositol pentakisphosphate phosphatase activity
